Organism: Homo sapiens
Source: Human Phenotype Ontology gene annotations (part 2 of 2)

Genes with this phenotype in their diseases, continued:
- DOCK8: combined immunodeficiency due to DOCK8 deficiency (OMIM:243700, 124/136); Combined immunodeficiency due to DOCK8 deficiency (ORPHA:217390, very frequent)
- PEPD: Prolidase deficiency (ORPHA:742, very frequent)
- XPO1: 2p15p16.1 microdeletion syndrome (ORPHA:261349, frequent)
- TSHZ3: 19q13.11 microdeletion syndrome (ORPHA:217346, frequent)
- NELFA: Wolf-Hirschhorn syndrome (ORPHA:280, occasional)
- SCN11A: Primary erythromelalgia (ORPHA:90026, occasional)
- SHROOM4: X-linked intellectual disability, Stocco Dos Santos type (ORPHA:85288, frequent)
- NBN: Nijmegen breakage syndrome (ORPHA:647, very frequent); Nijmegen breakage syndrome (OMIM:251260, 1/1)
- GAA: glycogen storage disease II (OMIM:232300)
- TMEM94: intellectual developmental disorder with cardiac defects and dysmorphic facies (OMIM:618316, 2/10)
- USP9X: intellectual developmental disorder, X-linked 99, syndromic, female-restricted (OMIM:300968, 9/17)
- MYL2: Congenital fiber-type disproportion myopathy (ORPHA:2020, occasional)
- SOCS1: autoinflammatory syndrome with immunodeficiency (OMIM:619375, 1/10)
- DCTN4: Cystic fibrosis (ORPHA:586, very frequent)
- G6PC3: autosomal recessive severe congenital neutropenia due to G6PC3 deficiency (OMIM:612541)
- HLA-DPA1: Granulomatosis with polyangiitis (ORPHA:900, very frequent)
- NRAS: autoimmune lymphoproliferative syndrome type 4 (OMIM:614470, occasional)
- SLC6A14: Cystic fibrosis (ORPHA:586, very frequent)
- UGP2: developmental and epileptic encephalopathy, 83 (OMIM:618744, 3/14)
- ABCA12: Harlequin ichthyosis (ORPHA:457, very frequent)
- ACD: Dyskeratosis congenita (ORPHA:1775, frequent)
- DNAAF4: primary ciliary dyskinesia 25 (OMIM:615482)
- PEX5: rhizomelic chondrodysplasia punctata type 5 (OMIM:616716, 1/4)
- VPS37D: Williams syndrome (ORPHA:904, occasional)
- FCSK: congenital disorder of glycosylation with defective fucosylation 2 (OMIM:618324, 1/2)
- ELF4: autoinflammatory syndrome, familial, X-linked, Behcet-like 2 (OMIM:301074, 1/1)
- HLA-DPB1: Granulomatosis with polyangiitis (ORPHA:900, very frequent)
- TAOK1: developmental delay with or without intellectual impairment or behavioral abnormalities (OMIM:619575, 4/20)
- JAK3: T-B+NK- severe combined immunodeficiency due to JAK3 deficiency (ORPHA:35078, frequent)
- DNAAF3 (dynein axonemal assembly factor 3): primary ciliary dyskinesia 2 (OMIM:606763)
- ASXL1: Bohring-Opitz syndrome (ORPHA:97297, frequent)
- CD81: immunodeficiency, common variable, 6 (OMIM:613496, 1/1)
- CD79B: Autosomal non-syndromic agammaglobulinemia (ORPHA:33110, very frequent)
- SLC25A22: Early infantile developmental and epileptic encephalopathy (ORPHA:1934, frequent)
- AP3D1 (adaptor related protein complex 3 subunit delta 1): Hermansky-Pudlak syndrome 10 (OMIM:617050, 1/1)
- HERC2: Prader-Willi syndrome (OMIM:176270, frequent)
- CCNO: primary ciliary dyskinesia 29 (OMIM:615872, 15/15)
- ACTA1: Congenital fiber-type disproportion myopathy (ORPHA:2020, occasional)
- SNORD115-1: Prader-Willi syndrome (OMIM:176270, frequent)
- SPAG1: primary ciliary dyskinesia 28 (OMIM:615505)
- NCF4: Chronic granulomatous disease (ORPHA:379, very frequent)
- CYBB: Chronic granulomatous disease (ORPHA:379, very frequent)
- CCDC22: 3C syndrome (ORPHA:7, frequent)
- SCN2A: Early infantile developmental and epileptic encephalopathy (ORPHA:1934, frequent)
- RFX5: Immunodeficiency by defective expression of MHC class II (ORPHA:572, very frequent)
- TECPR2: Hereditary sensory and autonomic neuropathy due to TECPR2 mutation (ORPHA:320385, very frequent)
- MALT1: MALT lymphoma (ORPHA:52417, occasional)
- CTLA4: Granulomatosis with polyangiitis (ORPHA:900, very frequent)
- IL2RB: immunodeficiency 63 with lymphoproliferation and autoimmunity (OMIM:618495)
- RFXAP: Immunodeficiency by defective expression of MHC class II (ORPHA:572, very frequent)
- BIRC3: MALT lymphoma (ORPHA:52417, occasional)
- NECTIN1: Cleft lip/palate-ectodermal dysplasia syndrome (ORPHA:3253, frequent)
- CHRM3: Prune belly syndrome (ORPHA:2970, frequent)
- CR2: immunodeficiency, common variable, 7 (OMIM:614699)
- EDARADD: ectodermal dysplasia 11B, hypohidrotic/hair/tooth type, autosomal recessive (OMIM:614941, 2/2)
- DYNC2I2: short-rib thoracic dysplasia 11 with or without polydactyly (OMIM:615633)
- PCNT: Microcephalic osteodysplastic primordial dwarfism type II (ORPHA:2637, occasional)
- PIGG: Wolf-Hirschhorn syndrome (ORPHA:280, occasional)
- KCNA1: Early infantile developmental and epileptic encephalopathy (ORPHA:1934, frequent)
- NFKBIA: ectodermal dysplasia and immunodeficiency 2 (OMIM:612132, 1/1)
- IL17RC: Chronic mucocutaneous candidiasis (ORPHA:1334, occasional)
- TTC7A: gastrointestinal defects and immunodeficiency syndrome 1 (OMIM:243150, 1/1)
- COG6 (component of oligomeric golgi complex 6): Hypohidrosis-enamel hypoplasia-palmoplantar keratoderma-intellectual disability syndrome (ORPHA:363523, frequent)
- ALPL: infantile hypophosphatasia (OMIM:241500)
- MAGT1: X-linked immunodeficiency with magnesium defect, Epstein-Barr virus infection and neoplasia (OMIM:300853, 1/2)
- KAT6B: Blepharophimosis-intellectual disability syndrome, SBBYS type (ORPHA:3047, frequent)
- SELENON: Congenital fiber-type disproportion myopathy (ORPHA:2020, occasional)
- STING1: STING-associated vasculopathy with onset in infancy (OMIM:615934)
- PET117: mitochondrial complex IV deficiency, nuclear type 19 (OMIM:619063, 1/2)
- ITGA7: Congenital fiber-type disproportion myopathy (ORPHA:2020, occasional)
- IFT56: biliary, renal, neurologic, and skeletal syndrome (OMIM:619534, 1/1)
- TRAC: TCR-alpha-beta-positive T-cell deficiency (OMIM:615387, 2/2)
- IFIH1: immunodeficiency 95 (OMIM:619773, 1/1); Singleton-Merten syndrome 1 (OMIM:182250)
- KDM5C: intellectual developmental disorder, X-linked, syndromic, Claes-Jensen type (OMIM:300534, 3/3)
- ITGAV (integrin subunit alpha V): immune dysregulation, neurodevelopmental defects, and colitis (OMIM:621375, 1/2)
- TNFSF11: Autosomal recessive malignant osteopetrosis (ORPHA:667, very frequent)
- PNP: Purine nucleoside phosphorylase deficiency (ORPHA:760, frequent)
- LIMK1: Williams syndrome (ORPHA:904, occasional)
- ODAD3: primary ciliary dyskinesia 30 (OMIM:616037, 4/5)
- CARMIL2 (capping protein regulator and myosin 1 linker 2): severe combined immunodeficiency due to CARMIL2 deficiency (OMIM:618131, 11/17)
- CD19: immunodeficiency, common variable, 3 (OMIM:613493)
- FKBP6: Williams syndrome (ORPHA:904, occasional)
- ZMYND10: primary ciliary dyskinesia 22 (OMIM:615444, 2/5)
- TERT: Dyskeratosis congenita (ORPHA:1775, frequent)
- IRF4: immunodeficiency 131 (OMIM:621097, 2/2)
- CD79A: Autosomal non-syndromic agammaglobulinemia (ORPHA:33110, very frequent)
- KIAA0586: Joubert syndrome with Jeune asphyxiating thoracic dystrophy (ORPHA:397715, occasional)
- TBC1D23: pontocerebellar hypoplasia, type 11 (OMIM:617695)
- IL21: IL21-related infantile inflammatory bowel disease (OMIM:615767, 1/1)
- XIAP: X-linked lymphoproliferative disease due to XIAP deficiency (OMIM:300635); X-linked lymphoproliferative disease due to SH2D1A deficiency (OMIM:308240, 2/6)
- LRBA (LPS responsive beige-like anchor protein): combined immunodeficiency due to LRBA deficiency (OMIM:614700, 5/5)
- TOM1: immunodeficiency 85 and autoimmunity (OMIM:619510, 2/2)
- MAPK1: Distal 22q11.2 microdeletion syndrome (ORPHA:261330, occasional)
- STX1A: Cystic fibrosis (ORPHA:586, very frequent); Williams syndrome (ORPHA:904, occasional)
- TSC1: Lymphangioleiomyomatosis (ORPHA:538, occasional)
- TRAF3IP2: Chronic mucocutaneous candidiasis (ORPHA:1334, occasional)
- TRIM8: Early infantile developmental and epileptic encephalopathy (ORPHA:1934, frequent)
- CASK: Early infantile developmental and epileptic encephalopathy (ORPHA:1934, frequent)
- PCGF2 (polycomb group ring finger 2): turnpenny-fry syndrome (OMIM:618371)
- SUCLG1: Fatal infantile lactic acidosis with methylmalonic aciduria (ORPHA:17, occasional)
- POGZ: intellectual disability-microcephaly-strabismus-behavioral abnormalities syndrome (OMIM:616364, 10/18)
- SNRPN: Prader-Willi syndrome due to maternal uniparental disomy of chromosome 15 (ORPHA:98754, frequent); Prader-Willi syndrome due to paternal deletion of 15q11q13 type 2 (ORPHA:177904, frequent); Prader-Willi syndrome due to paternal deletion of 15q11q13 type 1 (ORPHA:177901, frequent); 1 more
- PIGQ: Early infantile developmental and epileptic encephalopathy (ORPHA:1934, frequent)
- CEACAM3: Cystic fibrosis (ORPHA:586, very frequent)
- CFTR: Cystic fibrosis (ORPHA:586, very frequent)
- NKX2-1: brain-lung-thyroid syndrome (OMIM:610978, 1/1); Brain-lung-thyroid syndrome (ORPHA:209905, occasional)
- RFXANK: Immunodeficiency by defective expression of MHC class II (ORPHA:572, very frequent)
- LGI1: Early infantile developmental and epileptic encephalopathy (ORPHA:1934, frequent)
- GRIN1: Early infantile developmental and epileptic encephalopathy (ORPHA:1934, frequent)
- SLC16A2: Allan-Herndon-Dudley syndrome (ORPHA:59, frequent)
- TAP2: MHC CLASS I DEFICIENCY 2 (OMIM:620813, 1/1)
- TASP1: Suleiman-El-Hattab syndrome (OMIM:618950, 3/4)
- IDUA: Hurler syndrome (OMIM:607014, 4/12); Hurler-Scheie syndrome (OMIM:607015); Hurler syndrome (ORPHA:93473, frequent)
- TBX6: Autosomal dominant spondylocostal dysostosis (ORPHA:1797, occasional)
- NHP2: Dyskeratosis congenita (ORPHA:1775, frequent)
- TYK2: immunodeficiency 35 (OMIM:611521)
- RSPH3: primary ciliary dyskinesia 32 (OMIM:616481)
- ZNF341: hyper-IgE recurrent infection syndrome 3, autosomal recessive (OMIM:618282)
- ZAP70: combined immunodeficiency due to ZAP70 deficiency (OMIM:269840, 1/1)
- UMPS: Hereditary orotic aciduria (ORPHA:30, frequent)
- NEUROD2: Early infantile developmental and epileptic encephalopathy (ORPHA:1934, frequent)
- NOTCH2: Hajdu-Cheney syndrome (ORPHA:955, occasional)
- GTF2IRD1: Williams syndrome (ORPHA:904, occasional)
- VPS51: pontocerebellar hypoplasia, type 13 (OMIM:618606, 1/1)
- AGA: Aspartylglucosaminuria (ORPHA:93, occasional); aspartylglucosaminuria (OMIM:208400)
- EP300: Rubinstein-Taybi syndrome due to EP300 haploinsufficiency (ORPHA:353284, frequent)
- CDCA7: ICF syndrome (ORPHA:2268, very frequent)
- GMNN: Meier-Gorlin syndrome 6 (OMIM:616835)
- SNORD116-1: Prader-Willi syndrome (OMIM:176270, frequent)
- CDKL5: Early infantile developmental and epileptic encephalopathy (ORPHA:1934, frequent)
- LYST: Chédiak-Higashi syndrome (ORPHA:167, frequent); Attenuated Chédiak-Higashi syndrome (ORPHA:352723, very frequent)
- SLC26A2: Diastrophic dysplasia (ORPHA:628, frequent)
- CSPP1 (centrosome and spindle pole associated protein 1): Joubert syndrome with Jeune asphyxiating thoracic dystrophy (ORPHA:397715, occasional)
- STAT6: hyper-IgE syndrome 6, autosomal dominant, with recurrent infections (OMIM:620532, 5/16)
- CLIP2: Williams syndrome (ORPHA:904, occasional)
- CIROZ: visceral heterotaxy 14 (OMIM:621080, 1/1)
- DNMT3B: ICF syndrome (ORPHA:2268, very frequent)
- H4C3: Tessadori-van Haaften neurodevelopmental syndrome 1 (OMIM:619758, 1/3)
- MYH3: Freeman-Sheldon syndrome (OMIM:193700, 9/27)
- TRAF3 (TNF receptor associated factor 3): immunodeficiency 132B (OMIM:621096, 1/1)
- IRF8: immunodeficiency 32B (OMIM:226990)
- NOP10: Dyskeratosis congenita (ORPHA:1775, frequent)
- JAGN1: autosomal recessive severe congenital neutropenia due to JAGN1 deficiency (OMIM:616022)
- MYO5A (myosin VA): Neuroectodermal melanolysosomal disease (ORPHA:33445, occasional)
- SCN1B (sodium voltage-gated channel beta subunit 1): Early infantile developmental and epileptic encephalopathy (ORPHA:1934, frequent)
- FBXO11: intellectual developmental disorder with dysmorphic facies and behavioral abnormalities (OMIM:618089, 2/20)
- TINF2: Dyskeratosis congenita (ORPHA:1775, frequent)
- MECP2: intellectual developmental disorder, X-linked, syndromic, Lubs type (OMIM:300260, 12/18)
- ITCH: syndromic multisystem autoimmune disease due to ITCH deficiency (OMIM:613385, 1/1)
- SPI1: Autosomal non-syndromic agammaglobulinemia (ORPHA:33110, very frequent); agammaglobulinemia 10, autosomal dominant (OMIM:619707, 6/6)
- BAZ1B: Williams syndrome (ORPHA:904, occasional)
- PAK2 (p21 (RAC1) activated kinase 2): Knobloch syndrome 2 (OMIM:618458, 1/2)
- ACP5: Spondyloenchondrodysplasia with immune dysregulation (OMIM:607944, 3/25)
- PSAP: Encephalopathy due to prosaposin deficiency (ORPHA:139406, very frequent)
- GSTM3: Cystic fibrosis (ORPHA:586, very frequent)
- GRIA1: intellectual developmental disorder, autosomal dominant 67 (OMIM:619927, 1/4)
- BUD23: Williams syndrome (ORPHA:904, occasional)
- DNAAF11: primary ciliary dyskinesia 19 (OMIM:614935)
- PRTN3: Granulomatosis with polyangiitis (ORPHA:900, very frequent)
- WRAP53: Dyskeratosis congenita (ORPHA:1775, frequent)
- BRWD1: ciliary dyskinesia, primary, 51 (OMIM:620438, 3/3)
- FLI1: Jacobsen syndrome (ORPHA:2308, frequent)
- PWAR1 (Prader Willi/Angelman region RNA 1): Prader-Willi syndrome (OMIM:176270, frequent)
- IGLL1: Autosomal non-syndromic agammaglobulinemia (ORPHA:33110, very frequent); agammaglobulinemia 2, autosomal recessive (OMIM:613500)
- PLD4: Systemic Lupus Erythematosus 18 (OMIM:621369, 1/1)
- ALG12: ALG12-CDG (ORPHA:79324, frequent)
- TMEM270: Williams syndrome (ORPHA:904, occasional)
- AICDA: hyper-IgM syndrome type 2 (OMIM:605258, 18/18)
- MYL9: megacystis-microcolon-intestinal hypoperistalsis syndrome 4 (OMIM:619365, 1/1)
- IFT140: short-rib thoracic dysplasia 9 with or without polydactyly (OMIM:266920, 1/1); Cranioectodermal dysplasia 5 (OMIM:621180, 4/6)
- SCNN1A: pseudohypoaldosteronism, type IB1, autosomal recessive (OMIM:264350)
- TCTN3: Orofaciodigital syndrome type 4 (ORPHA:2753, very frequent)
- DLL3: spondylocostal dysostosis 1, autosomal recessive (OMIM:277300)
- BCR: Distal 22q11.2 microdeletion syndrome (ORPHA:261330, occasional)
- CFAP74: ciliary dyskinesia, primary, 49, without situs inversus (OMIM:620197, 3/3)
- RFC2: Williams syndrome (ORPHA:904, occasional)
- RAP1B: thrombocytopenia 11 with multiple congenital anomalies and dysmorphic facies (OMIM:620654, 1/3)
- OFD1: Simpson-Golabi-Behmel syndrome type 2 (OMIM:300209, 1/3)
- SMARCA2: intellectual disability-sparse hair-brachydactyly syndrome (OMIM:601358, 1/3)
- ADAMTS3: Hennekam syndrome (ORPHA:2136, frequent)
- HYDIN: primary ciliary dyskinesia 5 (OMIM:608647)
- FLNA: Melnick-Needles syndrome (ORPHA:2484, frequent); Melnick-Needles syndrome (OMIM:309350)
- IL2RA: immunodeficiency due to CD25 deficiency (OMIM:606367, 11/11)
- FOXP1: MALT lymphoma (ORPHA:52417, occasional)
- ELN: Williams syndrome (ORPHA:904, occasional)
- MESP2: spondylocostal dysostosis 2, autosomal recessive (OMIM:608681); spondylocostal dysostosis 1, autosomal recessive (OMIM:277300)
- NFASC: neurodevelopmental disorder with central and peripheral motor dysfunction (OMIM:618356, 1/1)
- CCDC40: primary ciliary dyskinesia 15 (OMIM:613808, 34/36)
- SLC11A1: Cystic fibrosis (ORPHA:586, very frequent)
- RTEL1: Dyskeratosis congenita (ORPHA:1775, frequent)
- DNAAF19: primary ciliary dyskinesia 17 (OMIM:614679, 5/11)
- ERF (ETS2 repressor factor): Chitayat syndrome (OMIM:617180, 3/6)
- SMPD1 (sphingomyelin phosphodiesterase 1): Niemann-Pick disease type A (OMIM:257200); Infantile neurovisceral acid sphingomyelinase deficiency (ORPHA:77292, frequent); Niemann-Pick disease type B (OMIM:607616)
- RUNX2: Cleidocranial dysplasia (ORPHA:1452, very frequent)
- FAT4: Hennekam syndrome (ORPHA:2136, frequent)
- HELLS: ICF syndrome (ORPHA:2268, very frequent)
- PTPN22: Granulomatosis with polyangiitis (ORPHA:900, very frequent)
- SMN1: spinal muscular atrophy, type II (OMIM:253550); spinal muscular atrophy, type 1 (OMIM:253300)
- CYBA: Chronic granulomatous disease (ORPHA:379, very frequent)

Genes in whose patients this phenotype was looked for and not seen (2):
- CILK1 : Cranioectodermal dysplasia 6 (OMIM:621337, 0/3)
- TAPBP (TAP binding protein): MHC CLASS I DEFICIENCY 3 (OMIM:620814, 0/1)

Further genes annotated to more specific terms (273):
DNAH7, INPP4A, DST, DBR1, STAT5B, ALMS1, DDR2, HCK, DOCK11, COL5A1, STX3, TARS1, ARID1A, MAU2, GALNS, C1QB, ERCC2, SLC37A4, IGBP1, TNFRSF1A, SLC19A1, SPTBN4, MASP2, IL10RB, LTBP4,
SERPINH1, DZIP1L, CLPB, FUT8, MYD88, SOX4, FBXW7, DIP2B, LMNB1, PRKDC, TAP1, BTK, DRC4, SREBF1, AGR2, CD4, LAMTOR2, LAMB2, NFKB2, COL13A1, SETBP1, PKHD1, IKBKG, CFI, DNAAF5,
DNAJB13, LDB3, NDC1, FLT3LG, DNAH9, ERCC6, BORCS8, GNS, DNAAF2, ITPR3, IRF2BP2, CLXN, KCNJ6, SMARCD2, TAFAZZIN, EFEMP2, CFAP54, TBX1, CTCF, IL27RA, AASS, ELFN1, COL11A2, HYOU1, CILK1,
RASGRP1, POLD3, AP3B1, CFAP410, UNC119, MDFIC, TNFRSF13B, MDM4, MAN2B2, SMARCE1, ZNFX1, DRC1, NAGLU, BLM, SCNN1B, IDH1, FOXJ1, IDS, SMARCC2, PYROXD1, C3, CARD10, MGAT2, PKP1, UQCRH,
DNAL1, RNF168, FMO3, IRF1, WDR1, ATP6V0A2, CD27, CBLB, SIAH1, ARSB, SMARCD1, RNF125, MTHFD1, STXBP2, ODAD4, COLQ, FOXN1, PSMD12, GORAB, IL2RG, GTF2E2, SLC29A3, DNAAF1, CTNNBL1, CXCR4,
NFKB1, TBC1D24, CAVIN1, KRT5, COL5A2, COL6A1, PLVAP, LAT, NUP214, STK4, GAS2L2, DAW1, TNFRSF11A, CORO1A, UNG, HGSNAT, SMARCA4, SOX9, MAP3K14, LEP, RNF113A, MED16, STIM1, ALB, CD247,
RFX7, DNAI2, SGSH, MPLKIP, ODAD2, ORC6, HPS6, DNAI1, RNH1, RNU4ATAC, WDR19, IL7R, ADA, LIG1, BACH2, ELANE, CD40LG, ERCC3, GLB1, TMCO1, ARPC1B, POLE, DOT1L, B3GALT6, NFE2L2,
TNFRSF9, STK36, RNU6ATAC, DNAH11, LCK, NDUFC2, RELB, GLI3, TFRC, PSMB8, MRAP, DOCK2, ARHGEF1, TBK1, TNFRSF13C, SCNN1G, FCN3, RSPH1, IRAK4, CFAP300, COL6A2, TMEM63B, ZNF668, DPP9, VARS1,
FCGR2A, LEPR, ICOS, POLA1, FCHO1, ZBTB7A, EXTL3, LAMA2, KPTN, PRKCD, SGSM3, PIK3CG, IVNS1ABP, RFT1, GFI1, COPZ1, LRRC56, NEK10, LTBP1, SRP19, SFTPC, CASP8, ACBD6, NFIX, REEP1,
MOCS3, PLOD1, EGFR, GEMIN4, SASH3, SPEF2, P4HA2, SLC35C1, POLD1, MED25, RAI1, RBMX, DCLRE1C, ADA2, SOX11, KATNIP, TM2D3, PLCG2, CFAP221, TONSL, SLC4A10, IL6R, PHIP, DPF2, MEGF10,
RPGR, NME5, GTF2H5, CD55, DNAH1, SEC61A1, ICOSLG, SMARCB1, TPP2, TBCD, DYM, WDR35, HLA-DRB1, AARS1, SATB1, RNU4-2, CEBPE, CARS1, MCIDAS, TRIM37, PLG, PURA, RAC1

Phenotype: Recurrent respiratory infections
An increased susceptibility to respiratory infections as manifested by a history of recurrent respiratory infections.
Identifier: HP:0002205
Synonyms: Frequent respiratory infections; Multiple respiratory infections; respiratory infections, recurrent; Susceptibility to respiratory infections
Parent terms: is a Recurrent infections; is a Respiratory tract infection
Child terms with annotated genes: Recurrent lower respiratory tract infections (278); Recurrent upper respiratory tract infections (193); Recurrent infections due to aspiration (2); Recurrent streptococcus pneumoniae infections (4); Recurrent sinopulmonary infections (75); Recurrent bronchopulmonary infections (17); Recurrent acute respiratory tract infection (1)
